spinal disease
Danio rerio, Alliance of Genome Resources disease annotations

A bone disease that is located in the spine.

Identifier: DOID:0060564
Synonyms: spinal diseases
Parent terms: is a bone disease
Child terms with annotated genes: spondylocostal dysostosis (15); atelosteogenesis (3); lethal congenital contracture syndrome (19); chronic recurrent multifocal osteomyelitis (3); autosomal recessive cerebral arteriopathy with subcortical infarcts and leukoencephalopathy 2 (2); vertebral hypersegmentation and orofacial anomalies (3); spondyloepimetaphyseal dysplasia (44); acromesomelic dysplasia, Maroteaux type (1); achondrogenesis type IA (1); X-linked spondyloepiphyseal dysplasia tarda (1); autosomal dominant osteopetrosis 2 (1); Klippel-Feil syndrome (4); KBG syndrome (1); spondylosis (2); high grade glioma (323); spondylitis (59); Spinal Curvatures (55); Spinal Osteophytosis (2); Ossification of Posterior Longitudinal Ligament (2); Spinal Osteochondrosis (4)
Further genes annotated only to more specific terms: 518
Evidence codes: IEA electronic annotation

Associated genes (30):
- akt1 (AKT serine/threonine kinase 1): marker via orthology, IEA based on AKT1 (Hsa)
- apoa4a (apolipoprotein A4 a): marker via orthology, IEA based on APOA4 (Hsa)
- apoa4b.1 (apolipoprotein A4 b, tandem duplicate 1): marker via orthology, IEA based on APOA4 (Hsa)
- apoa4b.2 (apolipoprotein A4 b, tandem duplicate 2): marker via orthology, IEA based on APOA4 (Hsa)
- apoa4b.3 (apolipoprotein A4 b, tandem duplicate 3): marker via orthology, IEA based on APOA4 (Hsa)
- bdnf (brain derived neurotrophic factor): marker via orthology, IEA based on Bdnf (Rno)
- ctsl.1 (cathepsin L.1): marker via orthology, IEA based on Ctsl (Rno)
- ctsla (cathepsin La): marker via orthology, IEA based on Ctsl (Rno)
- ctslb.4 (ctslb.4): marker via orthology, IEA based on Ctsl (Rno)
- enpp1 (ectonucleotide pyrophosphatase/phosphodiesterase 1): implicated via orthology, IEA based on ENPP1 (Hsa)
- flnba (filamin B a): implicated via orthology, IEA based on FLNB (Hsa)
- flnbb (filamin B b): implicated via orthology, IEA based on FLNB (Hsa)
- gc (GC vitamin D binding protein): marker via orthology, IEA based on GC (Hsa)
- hif1aa (hypoxia inducible factor 1 subunit alpha a): implicated via orthology, IEA based on HIF1A (Hsa)
- hif1ab (hypoxia inducible factor 1 subunit alpha b): implicated via orthology, IEA based on HIF1A (Hsa)
- htr2aa (5-hydroxytryptamine receptor 2Aa): marker via orthology, IEA based on Htr2a (Rno)
- htr2ab (5-hydroxytryptamine receptor 2Ab): marker via orthology, IEA based on Htr2a (Rno)
- igf1 (insulin like growth factor 1): implicated via orthology, IEA based on Igf1 (Rno)
- il1rl1 (interleukin 1 receptor-like 1): marker via orthology, IEA based on Il1rl1 (Rno)
- kmt2d (lysine methyltransferase 2D): marker via orthology, IEA based on KMT2D (Hsa)
- mir223 (microRNA 223): marker via orthology, IEA based on MIR223 (Hsa)
- penkb (proenkephalin b): marker via orthology, IEA based on Penk (Rno)
- si:dkey-239j18.2 (si:dkey-239j18.2): marker via orthology, IEA based on Ctsl (Rno)
- tnfa (tumor necrosis factor a (TNF superfamily, member 2)): marker via orthology, IEA based on Tnf (Rno)
- tnfrsf1b (tumor necrosis factor receptor superfamily, member 1B): implicated via orthology, IEA based on TNFRSF1B (Hsa)
- tsc1a (TSC complex subunit 1a): implicated via orthology, IEA based on Tsc1 (Mmu)
- tsc1b (TSC complex subunit 1b): implicated via orthology, IEA based on Tsc1 (Mmu)
- zgc:174153 (zgc:174153): marker via orthology, IEA based on Ctsl (Rno)
- zgc:174154 (zgc:174154): marker via orthology, IEA based on Ctsl (Rno)
- zgc:174855 (zgc:174855): marker via orthology, IEA based on Ctsl (Rno)
